DENTICI-NOVELLI NEURODEVELOPMENTAL SYNDROME
Rattus norvegicus, Rat Genome Database disease ontology annotations

This disease is an autosomal recessive disorder characterized by global developmental delay with impaired intellectual development apparent from infancy.

Identifier: DOID:9002634
Synonyms: DENNED; ZNF526-RELATED CONDITION
Parent terms: is a Neurodevelopmental Disorders
Evidence codes: ISO sequence orthology

Genes annotated directly (1):
- Zfp526 (zinc finger protein 526): ISO from OMIM; ISO from ClinVar PMID:25741868
